microRNA set: Rint1
Species: Mus musculus
Database: miEAA, miRTarBase mature

microRNAs (6):
mmu-miR-3064-5p, mmu-miR-3085-3p, mmu-miR-3087-3p, mmu-miR-328-3p, mmu-miR-3470a, mmu-miR-362-5p
